Organism: Homo sapiens
Source: Probes & Drugs

Targets (7):
- ALDH1A1 (aldehyde dehydrogenase 1 family member A1): biochemical pActivity 5.55
- FFP: biochemical pActivity 4.35
- CYP1A2 (cytochrome P450 family 1 subfamily A member 2): biochemical pActivity 4.7
- THRB (thyroid hormone receptor beta): biochemical pActivity 4.45
- GRM3 (glutamate metabotropic receptor 3): antagonist; biochemical pActivity 5.4
- GRM2 (glutamate metabotropic receptor 2): antagonist; biochemical pActivity 4.5
- RORC (RAR related orphan receptor C): biochemical pActivity 5.2

Compound: eGlu
